# CLK1 (CDC like kinase 1)

Organism: Homo sapiens
Source: PTMsigDB
Category: kinase substrate sites from in vitro kinase-to-phosphosite screens

Substrates and sites (55):
- SGPP1 (sphingosine-1-phosphate phosphatase 1): S112
- CLK1 (CDC like kinase 1): S140; S341; T138; T338; T342
- ARFGAP1 (ARF GTPase activating protein 1): S343
- CLNS1A (chloride nucleotide-sensitive channel 1A): S102
- HERC2 (HECT and RLD domain containing E3 ubiquitin protein ligase 2): T1944
- OSBP (oxysterol binding protein): S193
- USP13 (ubiquitin specific peptidase 13): T57
- SETD1A (SET domain containing 1A, histone lysine methyltransferase): S470
- LARP1 (La ribonucleoprotein 1, translational regulator): S550; S554
- SRRM2 (serine/arginine repetitive matrix 2): S2694; S876
- ARHGEF2 (Rho/Rac guanine nucleotide exchange factor 2): S928
- LIMCH1 (LIM and calponin homology domains 1): T56
- CHERP (calcium homeostasis endoplasmic reticulum protein): S815
- CDK7 (cyclin dependent kinase 7): S164; T170
- STRIP1 (striatin interacting protein 1): S339
- PRRC2C (proline rich coiled-coil 2C): S1246; S1248; T1244
- MFAP1 (microfibril associated protein 1): S132; S133
- GPS1 (G protein pathway suppressor 1): S464
- YWHAQ (tyrosine 3-monooxygenase/tryptophan 5-monooxygenase activation protein theta): T30
- DIABLO (diablo IAP-binding mitochondrial protein): S177
- ALPP (alkaline phosphatase, placental): S114
- YAP1 (Yes1 associated transcriptional regulator): S109
- NBAS (NBAS subunit of NRZ tethering complex): S473
- EEF1B2 (eukaryotic translation elongation factor 1 beta 2): S106
- YTHDC1 (YTH N6-methyladenosine RNA binding protein C1): S308
- ALPI (alkaline phosphatase, intestinal): S111
- HSPD1 (heat shock protein family D (Hsp60) member 1): S70
- RRAGC (Ras related GTP binding C): S95
- GPI (glucose-6-phosphate isomerase): S107
- MAP4 (microtubule associated protein 4): T521
- ARGLU1 (arginine and glutamate rich 1): S76
- FIP1L1 (factor interacting with PAPOLA and CPSF1): T420
- UBE2O (ubiquitin conjugating enzyme E2 O): S87
- LSR (lipolysis stimulated lipoprotein receptor): S337
- CPOX (coproporphyrinogen oxidase): S112
- FOXK1 (forkhead box K1): S445
- SRSF2 (serine and arginine rich splicing factor 2): S26
- DUS3L (dihydrouridine synthase 3 like): S272
- NUCLEOLIN (nucleolin multifunctional protein): S580
- JPH1 (junctophilin 1): S413
- CTNNA1 (catenin alpha 1): S641
- PGM2L1 (phosphoglucomutase 2 like 1): S175
- PPP1R11 (protein phosphatase 1 regulatory inhibitor subunit 11): S77
- KHDRBS1 (KH RNA binding domain containing, signal transduction associated 1): S35; T33
- HNRNPU (heterogeneous nuclear ribonucleoprotein U): S252; S248
- EML4 (EMAP like 4): T899
- PGM3 (phosphoglucomutase 3): T62
- RWDD4 (RWD domain containing 4): S28
- ZRANB2 (zinc finger RANBP2-type containing 2): S310; S305
- KANK2 (KN motif and ankyrin repeat domains 2): S356
- MACF1 (microtubule actin crosslinking factor 1): S2956
- SYNM (synemin): S1044
- NAGK (N-acetylglucosamine kinase): S76
- SRSF9 (serine and arginine rich splicing factor 9): S211
- PKN2 (protein kinase N2): T910
